Organism: Mus musculus
Source: miEAA, Published expressed tissue precursor

microRNAs (163):
mmu-let-7a-1 mmu-let-7a-2 mmu-let-7c-1 mmu-let-7f-2 mmu-let-7g mmu-mir-101b mmu-mir-103-1 mmu-mir-103-2 mmu-mir-106b mmu-mir-107 mmu-mir-10a mmu-mir-10b mmu-mir-1198 mmu-mir-125b-2 mmu-mir-128-1 mmu-mir-130a mmu-mir-130b mmu-mir-132 mmu-mir-139 mmu-mir-142b mmu-mir-143 mmu-mir-144 mmu-mir-145a mmu-mir-146a mmu-mir-146b
mmu-mir-148a mmu-mir-148b mmu-mir-149 mmu-mir-150 mmu-mir-151 mmu-mir-152 mmu-mir-15a mmu-mir-15b mmu-mir-16-1 mmu-mir-16-2 mmu-mir-181a-1 mmu-mir-181a-2 mmu-mir-181c mmu-mir-181d mmu-mir-182 mmu-mir-183 mmu-mir-184 mmu-mir-185 mmu-mir-186 mmu-mir-187 mmu-mir-188 mmu-mir-18b mmu-mir-190b mmu-mir-192 mmu-mir-193a
mmu-mir-193b mmu-mir-194-2 mmu-mir-1943 mmu-mir-1955 mmu-mir-195a mmu-mir-1964 mmu-mir-1981 mmu-mir-199b mmu-mir-19b-2 mmu-mir-200a mmu-mir-200b mmu-mir-200c mmu-mir-203 mmu-mir-204 mmu-mir-20b mmu-mir-210 mmu-mir-211 mmu-mir-212 mmu-mir-21c mmu-mir-221 mmu-mir-222 mmu-mir-224 mmu-mir-23a mmu-mir-23b mmu-mir-26a-2
mmu-mir-26b mmu-mir-27a mmu-mir-28a mmu-mir-296 mmu-mir-298 mmu-mir-29a mmu-mir-29b-1 mmu-mir-300 mmu-mir-301a mmu-mir-301b mmu-mir-30a mmu-mir-30b mmu-mir-30c-1 mmu-mir-31 mmu-mir-32 mmu-mir-320 mmu-mir-322 mmu-mir-326 mmu-mir-328 mmu-mir-33 mmu-mir-335 mmu-mir-339 mmu-mir-340 mmu-mir-342 mmu-mir-345
mmu-mir-34a mmu-mir-34b mmu-mir-34c mmu-mir-350 mmu-mir-351 mmu-mir-361 mmu-mir-362 mmu-mir-363 mmu-mir-379 mmu-mir-381 mmu-mir-383 mmu-mir-411 mmu-mir-421 mmu-mir-423 mmu-mir-449c mmu-mir-450b mmu-mir-455 mmu-mir-467c mmu-mir-467d mmu-mir-467e mmu-mir-484 mmu-mir-490 mmu-mir-500 mmu-mir-501 mmu-mir-503
mmu-mir-504 mmu-mir-5099 mmu-mir-5107 mmu-mir-511 mmu-mir-5120 mmu-mir-532 mmu-mir-541 mmu-mir-542 mmu-mir-574 mmu-mir-582 mmu-mir-598 mmu-mir-6236 mmu-mir-652 mmu-mir-6539 mmu-mir-669c mmu-mir-669o mmu-mir-674 mmu-mir-676 mmu-mir-6944 mmu-mir-6988 mmu-mir-700 mmu-mir-7015 mmu-mir-7043 mmu-mir-708 mmu-mir-7224
mmu-mir-744 mmu-mir-7a-1 mmu-mir-8103 mmu-mir-872 mmu-mir-874 mmu-mir-877 mmu-mir-879 mmu-mir-92a-2 mmu-mir-92b mmu-mir-96 mmu-mir-98 mmu-mir-99a mmu-mir-99b

microRNA set: Spleen
